Gene list: Alveolar Macrophage Lung Human
Species: Homo sapiens
Database: Enrichr library CellMarker 2024
Set type: marker genes of a cell type
Resource: http://bio-bigdata.hrbmu.edu.cn/CellMarker/

Genes (12):
APOC1, C1QA, INHBA, MSR1, GPNMB, LYZ, MARCO, FABP4, APOE, MCEMP1, CD68, FBP1
